# L-methionine salvage

Organism: Drosophila melanogaster
Source: Gene Ontology annotations
Aspect: biological process
Evidence codes: IMP mutant phenotype

Any process that generates L-methionine from derivatives of it, without de novo synthesis.

Genes annotated directly (1):
- Adi1 (Acireductone dioxygenase 1): involved in, IMP PMID:25037729

Identifier: GO:0071267
Parent terms: is a amino acid salvage; is a L-methionine biosynthetic process
